GO term: positive regulation of caveolin-mediated endocytosis
Species: Macaca mulatta
Database: Gene Ontology annotations
Description: Any process that activates or increases the frequency, rate or extent of caveolin-mediated endocytosis.
Identifier: GO:2001288
Synonyms: positive regulation of caveolae-dependent endocytosis; positive regulation of caveolae-mediated endocytosis; positive regulation of caveolin-dependent endocytosis
Parent terms: is a positive regulation of endocytosis; is a regulation of caveolin-mediated endocytosis
Regulates: positively regulates caveolin-mediated endocytosis
Aspect: biological process
Evidence codes: IEA electronic annotation

Genes annotated directly (1):
- CLN3 (CLN3 lysosomal/endosomal transmembrane protein, battenin): involved in, IEA
